Organism: Homo sapiens
Source: Harmonizome dataset DisGeNET Gene-Disease Associations
Set type: disease
Association: gene-disease associations curated from genetic association studies
Measurement: genetic association by data aggregation from genome-wide association and other genetic association studies

Genes (59):
ABCB1 AKT1 ALDH1L1 APOE APOL2 APOL4 ARSA BCHE BCL2 BDNF C9orf72 CCL11 CHI3L1 COMT CYP27A1 DAOA DRD2 DRD3 DRD4 EIF2B1 EIF2B2 EIF2B3 EIF2B4 EIF2B5 GABRA1
GABRB3 GBA1 GRIA1 HAL HLA-DQB1 HTR2A HTR6 IL1B JPH3 MAOB MAPT MTHFR NDP NRG1 NRG3 P4HB PADI1 PAH PDIA2 PPP2R2B PRND PRNP PSAP RTN4R RTN4RL1
SLC25A13 SLC2A2 SLC30A3 SLC6A3 SLC6A4 SNCA SNCB SYN2 TBC1D9

Gene list: Delusions
A belief that is pathological and is held despite evidence to the contrary. (Human Phenotype Ontology, HP_0000746)
Link: https://www.disgenet.org/browser/0/1/0/C0011253
